# B3GNT5

Organism: Homo sapiens
Source: Harmonizome dataset Pathway Commons Protein-Protein Interactions
Set type: interacting protein
Association: protein-protein associations from low-throughput or high-throughput protein-protein interaction data
Measurement: association by data aggregation

UDP-GlcNAc:betaGal beta-1,3-N-acetylglucosaminyltransferase 5. This gene encodes a member of the beta-1,3-N-acetylglucosaminyltransferase family. This enzyme is a type II membrane protein. It exhibits strong activity to transfer GlcNAc to glycolipid substrates and is identified as the most likely candidate for lactotriaosylceramide synthase. This enzyme is essential for the expression of Lewis X epitopes on glycolipids. [provided by RefSeq, Jul 2008] (NCBI Entrez Gene Database, 84002)

Genes (19):
- CBX7 (chromobox 7)
- MUC1 (mucin 1, cell surface associated)
- MUC12 (mucin 12, cell surface associated)
- MUC13 (mucin 13, cell surface associated)
- MUC15 (mucin 15, cell surface associated)
- MUC16 (mucin 16, cell surface associated)
- MUC17 (mucin 17, cell surface associated)
- MUC19 (mucin 19, oligomeric (gene/pseudogene))
- MUC2 (mucin 2, oligomeric mucus/gel-forming)
- MUC20 (mucin 20, cell surface associated)
- MUC21 (mucin 21, cell surface associated)
- MUC3A (mucin 3A, cell surface associated)
- MUC3B (mucin 3B, cell surface associated)
- MUC4 (mucin 4, cell surface associated)
- MUC5AC (mucin 5AC, oligomeric mucus/gel-forming)
- MUC5B (mucin 5B, oligomeric mucus/gel-forming)
- MUC6 (mucin 6, oligomeric mucus/gel-forming (gene/pseudogene))
- MUC7 (mucin 7, secreted)
- MUCL1 (mucin like 1)

Link: http://www.ncbi.nlm.nih.gov/gene/84002
